Hydrops Fetalis, Non-Immune
Homo sapiens, DisGeNET, curated associations

UMLS: C0455988
Class: Disease or Syndrome

Associated genes (7):
- PMM2 (phosphomannomutase 2): score 0.41; GENOMICS_ENGLAND; 1 papers
- THSD1 (thrombospondin type 1 domain containing 1): score 0.41; ORPHANET; 1 papers
- ALG1 (ALG1 chitobiosyldiphosphodolichol beta-mannosyltransferase): score 0.41; GENOMICS_ENGLAND; 1 papers
- ASAH1 (N-acylsphingosine amidohydrolase 1): score 0.30; GENOMICS_ENGLAND; 1 papers
- HBA1 (hemoglobin subunit alpha 1): score 0.30; GENOMICS_ENGLAND; 1 papers
- HBA2 (hemoglobin subunit alpha 2): score 0.30; GENOMICS_ENGLAND; 1 papers
- CCBE1 (collagen and calcium binding EGF domains 1): score 0.30; CTD; 1 papers
